Organism: Homo sapiens
Source: Harmonizome dataset Hub Proteins Protein-Protein Interactions
Set type: hub protein
Association: protein-hub protein associations from aggregated protein-protein interaction data
Measurement: association by data aggregation

Genes (1217):
EMC6, TAF13, EXOSC9, RPF1, PSMD7, GPR65, RIF1, LRP1, TRMT11, MYH11, UTP6, SRP14, RRP9, PPP1R7, CLPB, TTK, USO1, PUM3, SRP72, LRG1, MED4, CA2, POLH, NOM1, NAT1,
DDI2, ACTR5, RBM14, MRPS12, RFX1, TPM2, RPN1, AHSA2P, VPS35, PFKFB3, IDH1, VANGL1, RRP12, ATG13, COA1, MON2, CACNB3, SNRPA, KDELR1, CWC22, NAP1L3, MLH1, SCD5, RBPJ, VCP,
MSMO1, TAF5, SLC24A5, ATRX, PSMD8, HBS1L, CDC37, COQ9, SF3B3, ATG12, IGF2BP2, NSMCE3, ISM1, SEPTIN7, PSMD14, ABCF1, CWH43, AFG1L, WIPI2, BUB1B, BTK, PUS1, SOD1, IDSP1, MPEG1,
MSH2, PIKFYVE, REV3L, MMP3, BUB1, RFC5, CYP19A1, SUPT4H1, GPD2, SART1, MTF2, GRIA1, ADAT2, REC8, PEX19, CACNA1A, BUD31, SMARCB1, DEFA1, BDH2, HFM1, MAP2K2, CST9, PSMD13, DES,
ANAPC1, SNX8, ISCA1, PMS1, SLC5A5, NDE1, NEDD9, SMC3, SNX9, REG1A, NUP133, AURKA, FBXW7, CDC6, FERMT2, HSD11B2, ZNF83, ARF3, DHX16, GBP2, ELP6, NCOA1, EXO5, IDH2, ORM2,
DIDO1, NAA80, OAZ1, UTP20, SIN3A, RAD18, CRNKL1, ECM1, ABCA1, SUPT5H, YKT6, POP1, NR4A2, AMD1P2, NLRP10, AHSA1, ARF1, GPHA2, SNF8, MRPL22, ALG12, RPS2, NDC80, SUMO1, DNAJB9,
TRIT1, TSR1, SPATA32, GAB1, SCFD1, RET, ENPP2, MORF4L1, MCM10, GID4, MCM6, RFC1, RPLP1, TRUB1, MTG2, ELP3, RAX2, APEX2, OMA1, ORC5, STX5, USE1, SLC44A1, TCP1, MCM2,
HMGB1, RPL23A, TPSAB1, NPR2, RUNX1, NDST1, TAF12, CD151, DDR2, EMC2, FA2H, SLC45A2, ITGA2B, MOB2, MED6, FOSL1, ATOH1, SRXN1, VAC14, LSM4, RNF4, SOD2, HSPA9, ATP6V1B1, MAP2K1,
EXOC3, MIS12, MRPL51, PIM1, CPS1, HTN3, POLR2E, TTI1, MUS81, TCERG1, RAD9A, EXOSC2, GLI2, PRDX1, DDX23, MAU2, HAT1, UQCC1, ARR3, LPIN3, ARRB1, TDP1, ATP6V1C1, NMT1, VPS53,
ELAC2, SHQ1, PSMC1, CDC45, COQ5, SYT1, WDR5, MORF4, LGALS3, MT1XP1, TAF1, TRMT61A, KCNJ6, SAI1, MCM5, PPP3R1, EFEMP2, SETD1A, ZNF282, AANAT, TAL1, TRX-CAT1-3, SACM1L, STK24, CUX1,
PPP4R3B, DDI1, MRPL32, IRF6, HSPBP1, PTBP3, EXOSC10, TRRAP, COX19, FMO1, ATG9A, FAR1, LUC7L, SPAST, ERCC1, CDC123, CNOT3, DPH5, TSR2, UQCRQ, MED8, EXOSC4, SPTLC2, ADIPOQ, ACADS,
EGLN2, ACVR1, GINS4, UBE2V2, CTH, PSMD9, CDC73, CDKN1B, MLH3, TEN1, OPA1, CCZ1, UQCRC2, RPA2, PTH2, RAB1A, AAT2, CLN3, CRHR1, LEO1, TIMM21, PCM1, RABIF, AVL9, MSH3,
TARBP1, CSH1, RRN3, DUS2, MYO5A, NTHL1, KLK8, FKBP5, EXOC2, ZNF72BP, POLR2L, DNAI7, NPR1, TRAPPC10, AATF, PIGG, RIC1, NCBP1, GTF2H1, UBE4B, GET4, ATF1, EDC3, JAG2, MRPL36,
CORD1, VPS4A, PEX1, TGFBR2, COG6, ECPAS, SDHAF3, BDP1, RBFOX2, CNOT1, PHC2, ARIH1, TRPC4, MTF1, SF3B4, ORC2, LSM6, GTPBP4, TRAPPC9, RGP1, EXOSC7, SUPT16H, LSM5, CD248, LSG1,
MDH1, GTF2H3, PPAN, OLA1, DCP2, ACVRL1, MRE11, RIMS4, PDB1, NOL6, GSX2, ATP1A3, MNAT1, DMAP1, RCC1, GAR1, XAB2, ATAD5, MRPS5, CLC, CST6, ECI2, CCT8, DIAPH3, TPI1,
SDHD, PGS1, EARS2, TCF12, UBR2, PSMD4, TRAF3IP2, GDE1, ALG1, DHX38, TAF8, EFTUD2, TRIM21, HK1, RAD17, ROM1, PRPF6, PER1, RRAGC, PEBP1, SH2D3A, PDCD1, ABCC3, PSMG2, CHD1,
CACNB4, EXO1, TOP3A, THA1P, APC2, SWI5, ZNF787, TMA16, WDR36, SF3B2, RPS27A, OGG1, RAP1GDS1, FPR1, KIF5B, CELA1, SPRR3, CDC7, NUBP1, CD1A, DET1, CDC42, NOP14, ORC4, CNA1,
IGBP1, MEAF6, GLRX, PADI1, HPSE2, MMS19, ALG11, CHEK1, THRB, ISCU, TRAPPC2L, OTUB1, ZPR1, SULT1A1, WDHD1, CYTH1, SSTR2, SMARCC1, COG4, ARFRP1, CDC27, RAD21, UTP18, ATR, SUGT1,
TRK-CTT2-4, PIGC, PLP2, CCR4, PHB2, FBXO43, ABCC1, VPS36, POLR2I, SCARA3, FLI1, WDR43, MYRF, UBA1, NR0B2, ACO2, OGFOD1, BYSL, SGF29, CNDP2, RCN2, ECI1, CPA1, FGF6, CTDSPL,
TRPC3, CCL1, POPDC3, NFYC, ANAPC11, NIP7, CYLD, TPP1, ANGPTL6, RCL1, MRPS35, ALB, FAM43A, GPT, MTREX, ENPP1, GAMT, EMC4, RNF113A, TBCE, USP18, DNA2, SMC4, EXOSC5, PRPF19,
IGKV1OR2-108, NOP58, WDR4, SNRPD2, TRMT10A, RPL3, ERGIC2, SAE1, SYVN1, TRAPPC3, TTR, GRWD1, SUDS3, LSM3, FASTKD4, ERBB2, TEX10, VPS16, RUVBL2, DPH1, SERPINA5, FRS2, ARFIP2, HEXIM1, TRAPPC5,
EXOSC8, ATP6V1F, DHX15, ASCL3, COP1, SNRPC, SCARF2, UBE2H, ABCC10, SLC16A10, CCT7, EXOSC3, TWF1, REXO2, SCRN1, ETNK1, TAP2, FUT2, HIP1, FPR3, ITPR1, VPS51, MRPL38, VPS11, SRFBP1,
PNRC1, RNF20, RYBP, KDM5B, TOM1, UBE2M, MRPL37, DPM1, SUPT20H, ERN1, PTPN13, EPHA3, SCN4A, LRRN2, YBX1, NUP107, SNRPD3, PTPRJ, NOP56, SDHC, PSMD12, BCAS2, DGUOK, GUF1, MAP3K11,
UBA2, DNM1, RPL7AP7, GRHL3, PAAF1, C2orf76, MED21, RMI1, TYR, ELK4, RPTOR, NSMCE2, DKC1, MSH4, TOMM70, ANAPC5, NUP188, ALG9, MRC1, MRPL10, TAF9, RRP36, RSPH1, PIN4, PFKM,
BTS1, COG8, RAI1, PRB1, CWC27, RPL5, TAF3, SLC39A1, ANO1, NFS1, TAFAZZIN, SLC39A2, AGTPBP1, ADH7, FDFT1, FCP1, HSCB, CBR1, ATPAF2, RPF2, SEM1, XPR1, ORC1, MDN1, RPN2,
CD40LG, DCLRE1A, CNOT2, GGA1, CPA2, NMRK1, GLO1, NFYB, SLC1A2, KCNH2, ATE1, POU3F3, SLC13A4, MRPS28, EFNB1, DPH3, SNRPD1, APPBP2, BECN1, LEPROT, BUB3, COG3, TXN2, VPS52, RPS7,
CKS1B, ACSL5, EAF1, STIP1, SENP3, PIK3R4, GPX2, UBE2N, ELF1, PKDCC, LRATD1, CSF1, NLRP2, MLC1, CEBPZ, GSG1, SRRM2, CDC14A, SRF, CBFB, SLC6A3, VPS18, NCBP2, TRIM24, SF3B1,
REXO4, MXD3, MSI1, ICE2, RIT1, EXOC1, RB1CC1, UPRT, FOSL2, TP53RK, SPP2, PTCH2, TICRR, L1RE1, PDSS1, RTN4R, IL2RG, FIG4, RPH3AL, GUK1, INHCAP, ELP4, RNR2, HAS1, PSMD11,
SHC1, ENO1, ELP1, DNAJB1, PTK2B, ARL1, KRI1, DNAJA2, DHODH, ARPC1A, PEX5, RPA1, MRPL17, MDH2, EMG1, FAU, GDF5, NOB1, ASH2L, ABCC4, AASDHPPT, SEPTIN9, STOML1, IPO5, RPL18A,
SELENOI, MRPL23, SAP30, MRT4, NPR3, RTN1, ECM2, SKIC8, KCNJ4, ADARB1, RRS1, DBF4, SFI1, COQ6, VTA1, HLA-DPB2, SSPN, UTP23, MAML2, SERPINH1, NRDC, MAP3K5, NGLY1, RTN2, UBP1,
FOXG1, GEMIN7, TFIP11, SURF4, NOL9, DHX8, RPL38, TTI2, ATP2C1, SRSF5, XPO1, NCR1, PRPF8, PCSK1, NFATC2IP, DIS3, COX5B, UNG, ADI1, NMD3, CA1, SNX4, METTL1, VPS39, XPC,
ITGAM, TAF10, MOCS3, TIMM8A, NUF2, AIRE, PLRG1, CFDP1, OTUB2, SEC13, GSX1, SF3A1, ERCC6, HEY1, POLR2A, MMP8, TRL-AAG2-1, AK2, NUDT10, MEF2A, BIRC3, MASP1, SUPT3H, RAD54B, AMN1,
NAA10, URB2, LSM7, UTP4, ATPAF1, SKIC2, DDIT4, WDR46, PCK1, CHEK2, RPL7A, CSE1L, SOCS1, LIPA, LSM8, PCF11, RIOK2, SLC12A7, CWC25, USP7, PSMD3, CCT5, PKP1, GFM1, TAF4,
MNS1, TAOK1, SACK1H, LSM1, HPSE, VPS54, TRIM3, CMC1, MAF1, CCT4, COA3, MRPL35, LSP1, PLEKHB1, BNIP1, CCA1, SRCAP, SLU7, URB1, WIPI1, SLC29A1, PDA1, EYA1, SMC1A, SMC6,
TRMT44, TCIRG1, EIF1, GGA2, RASL10B, SNRNP200, MRPL28, RNASE1, NRP1, ANK1, UTS2R, CCT2, SIL1, COG7, PPIP5K1, CDC20, SYS1, MCM4, TIMM50, ARG1, OSGEP, CDC34, BMS1, GPT2, TXNL4A,
DNAJC2, SWT1, RRP1, SIRT2, SMC2, RPS3, HAGH, RFC2, PSMD6, ART5, CDC40, SH3YL1, MED31, PROKR1, NUP35, NPC2, SUPT6H, DAD1, EBNA1BP2, MED14, SYF2, EGFR, ORC6, MBOAT7, NAPEPLD,
LSM2, GALK1, APOBEC3H, DUS1L, ZNF73P, MRPL50, NCAPG, CDC26, IMP4, ALG5, MCM7, SETD2, PYCARD, EXOSC1, MRPL58, RAD1, THOC2, RPL30, ACE2, PAN2, ENG, RFC3, TYW2, DSN1, INO80,
GINS2, DDX52, ST8SIA4, SF3A2, CCN4, RPS6KA5, OXA1L, FTH1, MRPS17, MSL1, MBD5, ACTL6A, NSG2, KRR1, TNK2, ADIRF, ACOT7, CTR9, SPTLC1, NDEL1, EFL1, FBP1, PFDN1, HK2, TOP1,
AAR2, ZMPSTE24, MRPL9, MRPL16, XBP1, SKIC3, ATG5, PPR1, POLR2C, POT1, RPL13, SIM1, TYW1, ALG14, CETN3, SEC24B, LAP3, MCHR1, FHL1, TPK1, GCN1, RNR4, IRS4, ITC1, DPH7,
FPR2, RTF1, KCNH7, KHDRBS3, GSC2, ESF1, MOGS, TAOK2, ANKLE1, DNAJC21, SMPD2, GPAA1, WDR18, CHMP5, EXOSC6, MSH6, PRPF31, RBM25, SNRNP70, PGM1, PITX2, NRG2, BDH1, TGS1, SYCP3,
AIF1, CCL14, RCN1, COG5, CAP2, CHTF8, GPDS1, NCKAP1, TRAPPC6A, WDR12, RBBP8, NQO1, SUB1, PLAA, NOTCH1, RBM22, SOX9, IDI1, NAA25, ARMC8, PDIA2, POLR1H, NECTIN1, PGK1, UBR1,
MSS51, ULK1, ENO2, PRPF38A, EHD3, RAD52, RABAC1, LGALS1, ADAM7, NIPBL, ACP1, MTFMT, TEAD2, MRPL3, GAS5, KAT2A, ORM1, PWP2, MED7, MSH5, STK25, PRP4K, RO60, CDC16, KIN,
GLUD1, HMGB2, FURIN, PRPF40A, NET1, POLR2G, CUL3, SPP1, HHATL, NAB2, NABP1, AURKB, MAP1LC3B, CIB3, DOT1L, RNR3, EPC1, PYCR1, DDX46, USP39, MED1, ESRRG, TSEN54, PSPC1, CDK9,
AZF1, CTDSP1, AQP9, YAP1, MUC1, ADH6, TRAPPC2, ATG3, SRR, DPH2, HMBOX1, DDX19B, HIPK3, UGP2, PDCD11, TFF2, UBA3, ANAPC4, BABAM1, BTAF1, ABCC8, DUS3L, EIF2AK4, RAD50, VPS8,
PDX1, SARNP, PAN3, NOP2, PAICS, SLC25A19, NCOA4, EMC8, CD226, LSM12, ELP2, HES1, OSGEPL1, PEX13, TRR-TCT2-1, PUS7, NRG1, PRC1, PAM16, PSD2, INO80B, UGT1A1, VSX2, ACO1, CHTF18,
RGS2, ATF2, MCM3, MAP2, NAA35, CHL1, ACTR6, SLX4, BTN2A2, FEN1, RNH1, DENND2B, SAMM50, PIF1, GPAT3, GDF6, RPL37A, GLRX5, POLR3D, RAD51, GRID2, EXOC5, SMAD1, HIF1A, POLR2B,
PPT1, ATM, HEATR1, MTG1, MRPL15, PEX7, HIRA, NGDN, MAD2L1, CLDN1, CDH1, UTP15, TOP2A, FOXO1, RUVBL1, SGO1, GNLY, CHCHD4, ARL3, GET3, REEP5, TIPRL, PKN1, RRP8, CNTNAP1,
ALG3, VPS72, TRMT5, POLR2H, SLC25A6, ARHGEF1, UBE2I, PAK1, CDK7, TBL3, CCT6A, SLA, ADRM1, EIF3B, SLC29A2, TRAPPC1, DSCC1, CCT3, RIMS1, SRP68, PWP1, SLC17A1, ADH1C, TRMT112, SEC63,
MKS1, SEPHS1, ZNF410, PAF1, ARF4, PGM2, TRR-ACG1-3, RNF5, ACTR8, MRGBP, HEYL, VPS29, BUD13, CIAPIN1, TRIAP1, EIF3A, RMND5A

Set: SPSB1
splA/ryanodine receptor domain and SOCS box containing 1.  (NCBI Entrez Gene Database, 80176)
Link: http://www.ncbi.nlm.nih.gov/gene/80176
